Organism: Schizosaccharomyces pombe
Source: PomBase single-locus phenotype annotations

Genes whose perturbation gives this phenotype (1):
- myo1 (myosin I myo1): myo1-IQ2-AA (amino_acid_mutation, Not assayed or wild type, microscopy) PMID:21693583

Further genes annotated to more specific terms (215):
ync13, pub1, mmf1, brc1, hub1, fsv1, rga6, mcm6, mcm2, cbf12, mcm4, grx4, tsc2, myp2, apl2, cdr2, rho4, any1, gad8, mid1, sec3, cdc2, rad3, ccq1, fus1,
elf1, cyr1, saf5, cdc20, emp46, asf1, dad1, acp2, pom1, mts4, php4, bgs1, rho3, smn1, moe1, klp6, raf2, crm1, plo1, ghs2, rpn11, duo1, gtr2, rad21, rng2,
csi1, mug135, cmp7, mdb1, spa2, sid2, scd1, rga4, sfp47, scd2, mac1, msp1, ctr5, dsk1, npr2, nro1, spo9, alp14, gms1, swi6, raf1, spd1, ksg1, yox1, cdc45,
clr4, cdc13, pcf1, pos1, hsp104, scs22, rho1, spc34, cut15, sla1, trz1, ypt3, rad4, lsk1, sty1, pdp1, imp1, lam2, dni1, nse6, tea3, ric1, lsm1, cdc17, trx1,
sec8, gef2, rrp2, blt1, ste20, mid2, pap1, res2, nrm1, moc3, int6, clp1, pol1, rga7, erg4, erg5, cbf11, rik1, cnp20, ftp105, fep1, opy1, klp2, dni2, vas2,
ddb1, for3, trz2, hba1, exo2, yip11, rgp1, chc1, end4, cwh43, mug33, ank1, rna14, apl3, pcr1, iml1, slf1, mor2, swi3, rpt2, vps17, bgs3, mto1, alp7, ain1,
gap1, arf6, ask1, lam1, ryh1, vps35, apl4, gtr1, mmi1, ctr4, rec10, cdc15, apm1, cut1, mcm7, mei2, rps23, ras1, tea2, rng10, duc1, hsk1, erg2, cpc2, vps10,
erd1, dis2, sim3, cut8, spn4, ppc89, tip1, psf2, cta4, myo52, mto2, pcp1, erg6, its3, sds23, vps5, npr3, tea4, hus5, bur6, tor1, meu17, erh1, snx3, myo2,
arp3, cuf1, tea1, pdc2, fim1, kin1, epr1, ump1, byr2, orb6, lkh1, pkd2, crb2, apl1, top2

Phenotype: mislocalized protein
A cell phenotype in which a protein is observed in a particular location where it is not normally found.
Identifier: FYPO:0003452
Synonyms: mislocalised protein
Parent terms: is a abnormal cell phenotype; is a abnormal cellular physical quality phenotype
Child terms with annotated genes: mislocalized protein during vegetative growth (202); protein mislocalized to nucleus (35); protein mislocalized to prospore membrane (1); mislocalized protein during meiotic cell cycle (1); protein mislocalized to cytoplasm (130); protein mislocalized to endoplasmic reticulum (6)
